actomyosin
Homo sapiens, Harmonizome dataset GeneRIF Biological Term Annotations

Any complex of actin, myosin, and accessory proteins. (Gene Ontology, GO_0042641)

Set type: biological term
Association: gene-biological term associations from literature-supported statements describing functions of genes
Measurement: association by literature curation

Genes (42):
VWF, STIM1, NAA25, TNC, YAP1, NAA20, PDPK1, CHRNB4, RPS6KA1, MYH9, TNS2, ROCK1, PLK1, RHOJ, JAK1, CHRNA3, AMER2, CGN, CDH2, MYBPH, TNNC1, MYO5C, ALKBH4, MYO6, CAV1,
TPM2, DLC1, GOLPH3, ARHGEF18, RND3, CAVIN1, MYL2, TNNI3, CDKN1B, PPP1R12A, ROCK2, CDH5, MYO18A, SPATA13, CDC42, RHOA, TRPM7
